MP:0009647 decreased fertilization frequency
Mus musculus, Enrichr library MGI Mammalian Phenotype 2017

Set type: genes associated with a phenotype

Genes (14):
- Parp11 (poly (ADP-ribose) polymerase family, member 11)
- Smap2 (small ArfGAP 2)
- Pla2g3 (phospholipase A2, group III)
- Pip5k1a (phosphatidylinositol-4-phosphate 5-kinase, type 1 alpha)
- Ahr (aryl-hydrocarbon receptor)
- Dkkl1 (dickkopf-like 1)
- Tex101 (testis expressed gene 101)
- Trpv6 (transient receptor potential cation channel, subfamily V, member 6)
- Gpx4 (glutathione peroxidase 4)
- Prss21 (serine protease 21)
- Nos3 (nitric oxide synthase 3, endothelial cell)
- Pip5k1b (phosphatidylinositol-4-phosphate 5-kinase, type 1 beta)
- Ttll5 (tubulin tyrosine ligase-like family, member 5)
- Ephb6 (Eph receptor B6)
